Organism: Homo sapiens
Source: LncTarD

Positively regulated targets (4):
- WNT11 (Wnt family member 11): Colorectal cancer, ceRNA(miR-1254), cell proliferation(+);cell invasion(+); PMID 30537177
- SOX4 (SRY-box transcription factor 4): Colorectal cancer, ceRNA(miR-133a), cell growth(+);cell migration(+); PMID 30429229
- CCND1 (cyclin D1): Endometrial carcinoma, interact with protein, cell proliferation(+);cell invasion(+); PMID 29799152
- RHOC (ras homolog family member C): Epithelial ovarian cancer, interact with protein, tumorigenesis(+);cancer progression(+); PMID 28818073

Negatively regulated targets (2):
- TIMP2 (TIMP metallopeptidase inhibitor 2): Epithelial ovarian cancer, transcriptional regulation, tumor growth(+);cell migration(+);cell invasion(+); PMID 31568657
- SLC1A5 (solute carrier family 1 member 5): Papillary thyroid carcinoma, ceRNA(miR-199a-5p), cell proliferation(+);cell migration(+);cell invasion(+);apoptosis process(-);tumorigenesis(+); PMID 31409775

Regulator (lncRNA or gene): ABHD11-AS1 (BICD family like 3, pseudogene)
